Organism: Homo sapiens
Source: ChEA3 tissue library, prostate
Content: genes co-expressed with the factor in samples of this tissue

Co-expressed genes (300):
SAG, TRIM72, CA5A, CACNA1A, ZNF554, ZNF788P, ZNF713, NKAP, BCAS4, LRRC57, ZBTB8A, ZNF766, TCF23, ORAI2, C5AR2, KIF6, ZNF665, P2RX5-TAX1BP3, C2orf81, TSLIG3C, SPINK9, IKZF3, ZNF70, PCDHB1, GEMIN6,
ZBTB8B, ZKSCAN3, CCR4, DNAAF1, ZNF791, ZNF674, TMEM266, FCAR, MORN3, WDR31, RPS6KA5, PRR19, MEFV, TRMT9B, SLC28A2, CCL22, SLC7A14, PTGES3L, CACNG8, RBM22P2, OR7D2, ABCC9, ZNF382, TAF8, DDX25,
PDE4C, ZNF829, LRTOMT, MRPS17P1, USHBP1, ZNF101, MOBP, CHST6, RNFT2, PGBD4, ZNF273, FAAP24, NQO2, COL28A1, KIR3DX1, CTD-2521M24.4, ANKS4B, SLC26A8, SLC24A4, SVOP, CRYBB2P1, ZNF793, SLC35E3, NPFFR1, HERC2P5,
PLA2G4C, HERC2P8, NIBAN3, ATP1A4, ZNF383, AP1M1, ACBD7, MTO1, HINFP, MCF2L2, RP11-307A17.2, NANOG, PAAF1, MYO15A, LYPD5, RP11-286N22.8, ABHD1, TSPAN10, ZNF90, TRIM73, RP5-1000K24.2, RAD51D, C4orf36, ZNF506, ZNF527,
SLC4A8, LAIR1, ZNF8, RILPL1, FAM227A, IL12RB1, ZDHHC24, ZNF396, RPP14, KCTD19, TMEM192, ZNF774, TLCD2, TERB1, FAM221A, TOGARAM2, MTCO1P25, SLC60A2, CRPPA, CTCFL, GOLGA6L22, CFAP92, DISP2, RNF125, ZNF347,
ZC3H12D, RP11-111M22.2, GABPB2, CHRNA7, PPIL6, ACKR2, NMNAT1, ZBTB25, ZNF570, PSPN, LCTL, AC073065.3, DAPK2, ZNF785, NLRP8, HCAR1, DAND5, CSF2RA, ZNF567, AP4S1, PDZD7, METTL2B, IDO2, LRRD1, DCDC1,
SLC36A2, ZSCAN5A, ZNF850, KLHL33, TRAPPC2, LRMDA, SLC27A5, RP11-44D5.1, CDHR4, DNAJC5B, SPIRE2, NEK5, SCAND2P, DLEU1, POLR1G, DHODH, ZNF169, CDC20B, FOXL2NB, CNDP1, GOLGA8R, PRR23C, ATCAY, ABRAXAS1, RP11-1016B18.1,
CCNB3P1, CORIN, RP11-74M13.4, AMD1P4, CYB5R5, RP11-15G8.1, RP11-551L14.4, AC008132.13, SPATA31A7, PRXL2C, ZFP82, AC110926.4, PCDHA4, CFAP97D1, MSH5, ZNF844, AC016712.1, RP11-586D19.1, TIPE1, FRRS1L, HIF3A, TSPY3, CTB-167G5.6, TMEM145, C5AR1,
ZNF557, SYNPO2L, GFOD2, OPHN1, NME7, DRC8, ADGRD2, LRRC2, TMEM116, PGM5P2, WHAMMP3, HRH4, HOATZ, TCEANC2, MRPS5, SLC2A11, PEX26, ABHD18, LRRC74B, ORC4, RP11-804M7.1, STOML1, POU6F2, ZNF268, ADAM29,
CHST12, GPR155, KIAA2012, OPA3, SPN, MGAT4C, STAG3L2, NR5A2, SPMIP5, LINC02210, SLC9A4, SGK3, KLHL6, ZNF329, NSRP1, RP11-390M11.1, NUPR1, ZNF611, ZNF500, OR7E94P, TRMT10B, ZNF431, ZNF234, ZNF426, SLC15A1,
CATSPERG, METTL22, ODAPH, ALG14, ZNF385C, XKR4, DUSP28, CEP89, RP11-10O17.1, PARP15, ZNF835, PPP5D1P, STMND1, LIPC, CCDC30, PKD1L2, HYKK, SNRNP35, RP4-701O16.5, TTC7B, TCAF2, GPALPP1, GUSBP5, AC156455.2, SHISA9,
TMEM105, ATP10B, IFT22, RASGRP3, RP11-153M7.3, ZC3H11D, ZDHHC15, HEMK1, ZNF660, DNAAF4, RP11-468E2.4, RILPL2, CLN3, AC004953.1, ARID3A, SLC29A4, AL354828.2, ZNF157, ZNF566, PTGIR, CMSS1, TYRO3, GPR82, SLC14A2, ATP6V0A2

Transcription factor: ZNF556 (zinc finger protein 556)
